# Gaucher Disease, Type 1

Organism: Homo sapiens
Source: DisGeNET, curated associations
Class: Disease or Syndrome

Associated genes (5):
- GBA1 (glucosylceramidase beta 1): score 1.00; CTD, GENOMICS_ENGLAND, UNIPROT; 62 papers
- SNCA (synuclein alpha): score 0.37; CTD; 1 papers
- CHIT1 (chitinase 1): score 0.34; CTD; 1 papers
- ACE (angiotensin I converting enzyme): score 0.31; CTD; 1 papers
- SCARB2 (scavenger receptor class B member 2): score 0.30; ORPHANET; 1 papers

UMLS: C1961835
